Organism: Mus musculus
Source: Enrichr library Allen Brain Atlas
Set type: genes expressed above or below the brain average in a brain structure
Resource: http://www.brain-map.org/

Up-regulated or higher (301):
Dek, Ulbp1, Cldn14, Rab6a, Pde7b, Rfc5, Esyt3, Dhrs7c, Hoxc12, Tgm4, Tmem132d, Asf1a, Tnnc1, Enc1, Plekha4, Cbr3, Jsrp1, Id2, ZNF606, Klhl4, Rbbp4, Prex1, Slc13a1, Pop1, Eras,
Cebpe, Gipr, Nr2f6, Gpr132, CXORF56, Hpgd, Clec4f, Tcp11x2, Rgr, Tec, Tmem167, Ncapg, Habp2, Tdg, MRGPRX4, Acrv1, Adam2, Mindy3, Gipc1, Gca, Nr4a1, Rgmb, Ca5a, Lca5l, Ccin,
Tmem120b, Otx1, Nmd3, Rpp25, Banp, Tram1l1, Sinhcaf, Ndufaf3, Il17ra, Mpz, Skap2, Sema3g, C14ORF79, Bmp1, Atoh8, Rbm7, Gimap6, Utp25, Or10s1, Pth1r, Zdhhc8, Ms4a7, Gpa33, Blvrb, Lin7a,
AKR1C4, Myl2, Stx1a, Eps8l3, Igfn1, Sirt6, Opn1sw, Fst, Rarres1, Ltk, Dennd1c, Tnrc18, Agmat, Hspb3, Dusp18, Tmem86a, Septin8, C17ORF53, Noc4l, Lrwd1, Ntn4, Trim27, Efnb1, Zfp451, Efna5,
Fzd3, S1pr4, A4galt, Cd5, Abhd14a, Zbtb45, Heatr5a, Ucp1, Septin1, Orc6, Gask1b, Epsti1, Hps6, Osgep, Apobec4, Immp2l, Dctn6, Serpinc1, Ccng2, Foxo3, Cd207, Plpp2, Dnase1l1, Susd4, Cav2,
Gpam, Krt77, Lrrc57, Nln, Acer1, Nme7, Raph1, Tg, Rab17, Mst1r, Acvr1c, Dhh, Lrrc26, Klhdc1, Gins2, Enpp3, Arpp19, Rnase1, Irx6, Gsc2, Tyrp1, Ccdc86, Mrpl55, Nmrk2, Myo1b,
ZNF282, Nek6, Procr, Kcnh3, Arhgap45, Dynlt5, Gatad2b, Pla2g2e, Or10j5, Fbxo43, Cdk15, Cyp39a1, Wnt9a, Eif4ebp1, Mrps18c, Ddx19a, Ccdc9, Sec13, B3gnt7, Mageh1, Katnal1, Pak6, Lsm6, Wnt10a, Toe1,
Slamf6, Gabrp, Adrb1, Cdca3, Acsm3, Stard8, Pcdhb4, Igfbp6, Cytip, Nol4, Tmem215, Hoxd12, Slc9a5, Dsn1, Rasgef1c, Cuedc1, Cdh19, Nop2, Fuz, Wdr83, Snrpd3, Prrg3, Oip5, Gnrhr, Taf5l,
TAS2R16, Tsga10ip, Neil3, Ext2, Tmprss11e, Hoxc9, C17ORF50, Mylk3, Rorb, Ninj2, Hpgds, Zcwpw2, Slc4a11, Fbxo46, Qtman, Ptk2, Prag1, Mkrn2, Mnx1, Pdzrn3, Lmtk2, Art3, Pak5, Mapk4, C8ORF74,
Arhgap9, Adat1, Egln1, Fadd, Man1a2, Pgk2, Dapk2, Acad10, Pgm5, Bhlhe23, Hoxd13, CLEC18B, Dcaf1, Icam2, Camta2, Smtnl1, Adam20, Rnaseh1, Dact2, Lzic, Tomm40, Abcd2, Rnf214, Spag5, C2ORF80,
Krt35, Acap1, Hhipl1, Vip, OR1S1, Rdm1, Mei4, Pde8b, Ppp1r37, Sidt1, Crispld1, Dpp8, Klk5, Map4k1, Slc46a1, Mad2l2, Rragd, Ankrd22, Nagpa, Chrm3, Adad1, Fgf8, Rbp2, Nectin3, Mphosph6,
Dppa2, Rassf3, Tbc1d30, Vps50, Vangl1, Lat, Dusp6, Il13, Mfap5, Ctu1, Spats2l, Fhit, Ccnt1, Xab2, Cldn23, Acss1, Grk4, Rfesd, Spin4, Or52h1, Ptgfrn, Usp44, Emx1, Foxa3, OR13C8,
Crybb1

Down-regulated or lower (300):
Wnt8a, Limk2, Ccna2, Hdac6, Tmem184b, Atp2b3, Mmrn2, Gbx1, Bcan, Ndufv1, Pacs2, Tkt, Cds2, Gpr137, Gabarapl1, Adcyap1r1, Pdxk, Bach1, Bltp1, Phgdh, Pigp, Aldoc, Fsd1, Mc4r, Marchf8,
Canx, Ndufb8, Vps35, Rpl4, Atp13a5, Lgals8, Etnk1, Rnf13, C19ORF81, Gdf15, Ttc39a, Actg2, Galns, Heatr5b, Ryr2, Fgfr1, C1ql2, Nrsn2, Dop1a, Mep1b, Kbtbd11, Serpinb6a, Espl1, Chchd10, Ryr3,
Kndc1, Cdh24, Kctd9, Keap1, Npc1, Rcbtb2, Tmem163, Ca2, Gtf2ird1, Glra2, Ralgapa2, Dgat1, Fa2h, Sos2, Des, Sema6d, Arhgef10, Rassf2, Aarsd1, Abat, Abcd3, Itm2b, Atp1a2, Banf1, Pla2g4c,
Mknk1, Ngdn, Scand1, Frmd4b, Dpysl3, Apoe, Cd81, Dync1i1, Tppp3, S100a16, Trpm2, Slc35a5, mt-Nd3, Cope, Chd6, Timcc, Arrdc3, Pramel13, Mapre3, KIAA0930, Mobp, Crtc3, Clhc1, Rpl15, Ndrg1, Drg1,
Arid1a, Stx16, Plod1, Me1, Tuba1a, Rap1gap, Insig1, Mecp2, Ccdc6, Gng11, Pkia, Tars2, Rasgrp3, Whrn, Rbm4, Slco3a1, C16ORF62, Gltp, Creb5, Btnl9, Dnajc18, Hs6st2, Col16a1, Htr2c, Arl2,
Ndrg2, Nrsn1, Cd99l2, Osbpl9, Aldh3b1, Znrd2, Plekha3, Tmod3, Gnl3l, Trp53, CTSV, Vegfb, Gstp1, Sqstm1, Tubb3, Atp6v0b, Tnfrsf21, Carhsp1, Elovl6, Nol12, Mag, Scg3, Tmem63a, Lpar1, Atp8b2,
Ube2l3, Ttc1, Atp5f1a, Galnt17, Caps2, Gprc5b, Slc8a3, Cd164, Pdgfrb, Cdk18, Sdad1, Naca, Dll1, Atp11a, Lrig1, Itpk1, Prr18, Mog, Acsf3, Sox11, Lrrc8a, Ptdss2, Plekhb2, Fads1, Fau,
Serinc3, Lypd3, Rnf34, Asb15, Pcp4, Ctsd, Tslp, Aldh1l1, Rab14, Snurf, Ncam1, Tdrd7, Ubn2, Endod1, Wsb1, Zfp280c, Cldn11, Mapk3, Sec61g, Tbkbp1, Fzd8, Qdpr, Cryab, Jkamp, SERPINB1,
Cct4, Pak2, Galnt1, Wscd1, Arrb1, Ndufa6, Elof1, Plekhm1, Slc38a1, Plp1, Tspan2, Ffar2, Ache, Tm7sf3, Scrib, Gatm, Tnrc6a, Fastkd1, Dlgap4, Atp6ap2, Qki, Vdac3, Paip2b, Ephb1, Fastk,
C19ORF66, Spock2, Jup, Sorbs3, Tulp4, Haghl, Dctn2, Ywhaq, Fnbp1, TUBA3E, St8sia1, Clcn6, Mdh2, Mylk, Zbtb20, Tradd, Itsn1, Olig1, Cmtm5, Mmachc, Sms, Wdr1, Slfn5, Trap1, Clec1a,
Gjc3, Wtip, Unc45b, Phkb, Igdcc4, Lrp11, Npr2, Mid2, Sult4a1, Reep1, Lbx1, Bzw1, Arl6ip1, Selenop, Polr2m, Aspa, Celf4, Entpd2, Mbp, Atp1b3, Plxdc2, C20ORF27, Klkb1, C15ORF26, Tspan6,
Ncs1, Rcn2, Golga7, Abhd4, Aamp, Rnd3, Gpr37l1, Rgs5, Mgrn1, Gfra1, Ctnnbip1, Bpifb6, Rpl28, Col24a1, Ndufs3, Uckl1, Sirt2, Plekhh1, Ech1, Arl2bp, Arhgap36, Sc5d, Hdac11, Prkn

Gene list: Primary somatosensory area, trunk, layer 2/3
